# RETINYL ACETATE

Organism: Homo sapiens
Source: DGIdb

Targets (8):
- IVL (involucrin): NCI
- LPL (lipoprotein lipase): NCI
- VDR (vitamin D receptor): DTC
- AR (androgen receptor): DTC
- TGM2 (transglutaminase 2): NCI
- NFE2L2 (NFE2 like bZIP transcription factor 2): DTC
- ALDH1A1 (aldehyde dehydrogenase 1 family member A1): DTC
- HSD17B10 (hydroxysteroid 17-beta dehydrogenase 10): DTC
